# D-myo-inositol (1,3,4)-trisphosphate biosynthesis

Organism: Homo sapiens
Source: HumanCyc, ConsensusPathDB

Genes (15):
- INPP5A (inositol polyphosphate-5-phosphatase A)
- INPP5B (inositol polyphosphate-5-phosphatase B)
- INPP5D (inositol polyphosphate-5-phosphatase D)
- INPP5J (inositol polyphosphate-5-phosphatase J)
- INPP5K (inositol polyphosphate-5-phosphatase K)
- INPPL1 (inositol polyphosphate phosphatase like 1)
- IPMK (inositol polyphosphate multikinase)
- ITPKA (inositol-trisphosphate 3-kinase A)
- ITPKB (inositol-trisphosphate 3-kinase B)
- ITPKC (inositol-trisphosphate 3-kinase C)
- MINPP1 (multiple inositol-polyphosphate phosphatase 1)
- OCRL (OCRL inositol polyphosphate-5-phosphatase)
- PTEN (phosphatase and tensin homolog)
- SYNJ1 (synaptojanin 1)
- SYNJ2 (synaptojanin 2)
